microRNA set: positive regulation of endothelial cell differentiation
Species: Homo sapiens
Database: miEAA, miRPathDB GO Biological process mature

microRNAs (4):
hsa-miR-128-3p, hsa-miR-22-3p, hsa-miR-300, hsa-miR-3158-5p
